Phenotype: lymphoid lineage cell migration into thymus
Species: Danio rerio
Database: ZFIN single-gene phenotypes, by affected structure or process
Description: The movement of a lymphoid lineage cell (also called a lymphoid lineage restricted progenitor cell) into the thymus. Lymphoid lineage cells enter and exit the thymus several times as part of this process.
Identifier: GO:0097535
Synonyms: lymphoid lineage restricted progenitor cell migration into thymus
Parent terms: is a lymphoid lineage cell migration
Aspect: biological process

Genes whose perturbation gives this phenotype (6):
- ikzf1 (IKAROS family zinc finger 1 (Ikaros)): (disrupted) ikzf1<t24980/t24980>; fr101Tg ZDB-PUB-120223-12; (disrupted) ikzf1<t24980/t24980> ZDB-PUB-120223-12; (disrupted) ikzf1<t24980/t24980>; fr101Tg; fr103Tg/fr103Tg ZDB-PUB-120223-12
- bcl11ba (BCL11 transcription factor B a): (decreased occurrence) la2Tg + MO1-bcl11ba ZDB-PUB-161215-12
- ccl25a (C-C motif chemokine ligand 25a): (disrupted) fr101Tg; fr103Tg + MO2-ccl25a ZDB-PUB-120223-12
- irf4a (interferon regulatory factor 4a): (decreased process quality) hkz04tTg; nz50Tg + MO1-irf4a ZDB-PUB-150825-50
- cxcl12b (C-X-C motif chemokine ligand 12b): (disrupted) fr101Tg; fr103Tg + MO2-cxcl12b ZDB-PUB-120223-12
- cbfb (core-binding factor subunit beta): (disrupted) fr101Tg; fr103Tg + MO3-cbfb ZDB-PUB-180119-3
